Organism: Homo sapiens
Source: miEAA, miRPathDB GO Molecular function mature

microRNAs (6):
- hsa-miR-8077
- hsa-miR-4772-5p
- hsa-miR-518b
- hsa-miR-1-5p
- hsa-miR-518c-3p
- hsa-miR-518d-3p

microRNA set: magnesium ion binding
